ATM signaling in development and disease
Homo sapiens, Harmonizome dataset WikiPathways Pathways 2024

Link: https://www.wikipathways.org/pathways/WP3878.html
Set type: pathway
Association: protein-pathway associations from curated pathways
Measurement: association by literature curation

Genes (47):
- ATF2 (activating transcription factor 2)
- ATM (ATM serine/threonine kinase)
- ATMIN (ATM interactor)
- ATR (ATR checkpoint kinase)
- AURKB (aurora kinase B)
- BUB1 (BUB1 mitotic checkpoint serine/threonine kinase)
- CDC25A (cell division cycle 25A)
- CDK2 (cyclin dependent kinase 2)
- CDK5 (cyclin dependent kinase 5)
- CEP63 (centrosomal protein 63)
- CHEK1 (checkpoint kinase 1)
- CHEK2 (checkpoint kinase 2)
- DCLRE1C (DNA cross-link repair 1C)
- G6PD (glucose-6-phosphate dehydrogenase)
- HDAC4 (histone deacetylase 4)
- HMGN1 (high mobility group nucleosome binding domain 1)
- HSPB1 (heat shock protein family B (small) member 1)
- IKBKG (inhibitor of nuclear factor kappa B kinase regulatory subunit gamma)
- KAT5 (lysine acetyltransferase 5)
- LMNB2 (lamin B2)
- MAPK11 (mitogen-activated protein kinase 11)
- MAPK12 (mitogen-activated protein kinase 12)
- MAPK13 (mitogen-activated protein kinase 13)
- MAPK14 (mitogen-activated protein kinase 14)
- MDC1 (mediator of DNA damage checkpoint 1)
- MRE11 (MRE11 double strand break repair nuclease)
- MTOR (mechanistic target of rapamycin kinase)
- NBN (nibrin)
- NFKB1 (nuclear factor kappa B subunit 1)
- NHEJ1 (non-homologous end joining factor 1)
- PPM1D (protein phosphatase, Mg2+/Mn2+ dependent 1D)
- PPP2CA (protein phosphatase 2 catalytic subunit alpha)
- PPP5C (protein phosphatase 5 catalytic subunit)
- PRKDC (protein kinase, DNA-activated, catalytic subunit)
- RAD50 (RAD50 double strand break repair protein)
- RBBP8 (RB binding protein 8, endonuclease)
- RIF1 (replication timing regulatory factor 1)
- RNF168 (ring finger protein 168)
- RNF20 (ring finger protein 20)
- RNF40 (ring finger protein 40)
- RNF8 (ring finger protein 8)
- SMC1A (structural maintenance of chromosomes 1A)
- STK11 (serine/threonine kinase 11)
- TP53 (tumor protein p53)
- TP53BP1 (tumor protein p53 binding protein 1)
- TRIM28 (tripartite motif containing 28)
- TSC2 (TSC complex subunit 2)
